microRNA set: protein-arginine omega-N asymmetric methyltransferase activity (GO:0035242)
Species: Mus musculus
Database: miEAA, GO Annotations indirect mature

microRNAs (5):
- mmu-miR-1b-5p
- mmu-miR-329-3p
- mmu-miR-362-3p
- mmu-miR-760-5p
- mmu-miR-9-5p
